Phenotype: Scoliosis
Organism: Homo sapiens
Source: Human Phenotype Ontology gene annotations (part 3 of 4)
The presence of an abnormal lateral curvature of the spine.
Identifier: HP:0002650
Parent terms: is a Abnormal curvature of the vertebral column
Child terms with annotated genes: Kyphoscoliosis (201); Thoracic scoliosis (55); Thoracolumbar scoliosis (48); Progressive congenital scoliosis (2)

Genes with this phenotype in their diseases, continued:
- MYBPC1: myopathy, congenital, with tremor (OMIM:618524, 5/7)
- MYF5: ophthalmoplegia, external, with rib and vertebral anomalies (OMIM:618155, 4/4)
- MYH11: Familial thoracic aortic aneurysm and aortic dissection (ORPHA:91387, occasional)
- MYH2: myopathy, proximal, and ophthalmoplegia (OMIM:605637, 1/1)
- MYH3: Autosomal recessive multiple pterygium syndrome (ORPHA:2990, very frequent); distal arthrogryposis type 2B3 (OMIM:618436); contractures, pterygia, and spondylocarpotarsal fusion syndrome 1A (OMIM:178110, 7/10); 5 more
- MYH7: MYH7-related skeletal myopathy (OMIM:160500); Classic multiminicore myopathy (ORPHA:324604, frequent); myopathy, myosin storage, autosomal recessive (OMIM:255160, 3/3); 1 more
- MYL11: arthrogryposis, distal, type 1C (OMIM:619110, 6/15)
- MYL2: Congenital fiber-type disproportion myopathy (ORPHA:2020, occasional)
- MYLK: Familial thoracic aortic aneurysm and aortic dissection (ORPHA:91387, occasional)
- MYMK: Carey-Fineman-Ziter syndrome 1 (OMIM:254940, 5/9); Carey-Fineman-Ziter syndrome (ORPHA:1358, frequent)
- MYMX (myomixer, myoblast fusion factor): Carey-Fineman-Ziter syndrome (ORPHA:1358, frequent); Carey-Fineman-Ziter syndrome 2 (OMIM:619941, 1/2)
- MYO1H: central hypoventilation syndrome, congenital, 2, and autonomic dysfunction (OMIM:619482, 1/3)
- MYOD1: Fetal akinesia deformation sequence (ORPHA:994, frequent)
- MYPN: Childhood-onset nemaline myopathy (ORPHA:171439, occasional)
- NAA10: Microphthalmia, Lenz type (ORPHA:568, occasional); microphthalmia, syndromic 1 (OMIM:309800, 4/4); Ogden syndrome (OMIM:300855, 1/8); 1 more
- NAA20: intellectual developmental disorder, autosomal recessive 73 (OMIM:619717, 1/5)
- NACC1: Severe neurodevelopmental disorder with feeding difficulties-stereotypic hand movement-bilateral cataract (ORPHA:500545, occasional); neurodevelopmental disorder with epilepsy, cataracts, feeding difficulties, and delayed brain myelination (OMIM:617393, 1/7)
- NALCN: hypotonia, infantile, with psychomotor retardation and characteristic facies 1 (OMIM:615419, 1/2); congenital contractures of the limbs and face, hypotonia, and developmental delay (OMIM:616266, 5/13); Freeman-Sheldon syndrome (ORPHA:2053, very frequent); 2 more
- NARS1: neurodevelopmental disorder with microcephaly, impaired language, and gait abnormalities (OMIM:619091, 1/22)
- NAXE: NAD(P)HX epimerase deficiency (ORPHA:555407, occasional)
- NCAPG2: Khan-Khan-Katsanis syndrome (OMIM:618460, 1/2)
- NCF1: Williams syndrome (ORPHA:904, occasional)
- NDC1: neurodevelopmental disorder with achalasia, polyneuropathy, and alacrima (OMIM:621328, 1/1)
- NDN (necdin, MAGE family member): Prader-Willi syndrome due to maternal uniparental disomy of chromosome 15 (ORPHA:98754, frequent); Prader-Willi syndrome due to paternal deletion of 15q11q13 type 2 (ORPHA:177904, frequent); Prader-Willi syndrome due to paternal deletion of 15q11q13 type 1 (ORPHA:177901, frequent)
- NDP: Norrie disease (ORPHA:649, occasional)
- NDUFA12: mitochondrial complex I deficiency, nuclear type 23 (OMIM:618244, 1/1)
- NDUFAF1: mitochondrial complex I deficiency, nuclear type 11 (OMIM:618234)
- NDUFAF5: mitochondrial complex I deficiency, nuclear type 16 (OMIM:618238, 2/2)
- NDUFAF6: mitochondrial complex I deficiency, nuclear type 17 (OMIM:618239, 1/1)
- NEB: nemaline myopathy 2 (OMIM:256030); Typical nemaline myopathy (ORPHA:171436, occasional); Severe congenital nemaline myopathy (ORPHA:171430, occasional); 1 more
- NEDD4L: Periventricular nodular heterotopia (ORPHA:98892, very frequent)
- NEFL: Charcot-Marie-Tooth disease type 1F (ORPHA:101085, occasional); Charcot-Marie-Tooth disease type 2E (OMIM:607684, occasional)
- NEK1: orofaciodigital syndrome II (OMIM:252100, occasional)
- NEK9: Nevus comedonicus syndrome (ORPHA:64754, occasional)
- NELFA: Wolf-Hirschhorn syndrome (ORPHA:280, frequent)
- NEU1: Sialidosis type 1 (ORPHA:812, very frequent)
- NF1: 17q11 microdeletion syndrome (ORPHA:97685, occasional); Neurofibromatosis type 1 due to NF1 mutation or intragenic deletion (ORPHA:363700, frequent); neurofibromatosis-Noonan syndrome (OMIM:601321, 9/22); 1 more
- NF2: Full schwannomatosis (ORPHA:93921, occasional)
- NFIX: Marshall-Smith syndrome (OMIM:602535, 4/9); Marshall-Smith syndrome (ORPHA:561, frequent); Malan overgrowth syndrome (OMIM:614753, 3/5); 1 more
- NFU1: hereditary spastic paraplegia 93 (OMIM:620938, 1/1)
- NGLY1: Alacrimia-choreoathetosis-liver dysfunction syndrome (ORPHA:404454, occasional); congenital disorder of deglycosylation 1 (OMIM:615273, 1/2)
- NHP2: Dyskeratosis congenita (ORPHA:1775, occasional)
- NIN: Seckel syndrome (ORPHA:808, occasional)
- NKAP: intellectual developmental disorder, X-linked, syndromic, Hackmann-Di Donato type (OMIM:301039, 6/10)
- NKX3-2: spondylo-megaepiphyseal-metaphyseal dysplasia (OMIM:613330, 1/3)
- NKX6-2: spastic ataxia 8, autosomal recessive, with hypomyelinating leukodystrophy (OMIM:617560, 2/3); NKX6-2-related autosomal recessive hypomyelinating leukodystrophy (ORPHA:527497, occasional)
- NMNAT1: spondyloepiphyseal dysplasia, sensorineural hearing loss, impaired intellectual development, and leber congenital amaurosis (OMIM:619260, 2/3)
- NODAL: Midline interhemispheric variant of holoprosencephaly (ORPHA:93926, occasional); Lobar holoprosencephaly (ORPHA:93924, occasional); Alobar holoprosencephaly (ORPHA:93925, occasional); 2 more
- NONO: intellectual developmental disorder, X-linked, syndromic 34 (OMIM:300967, 2/3)
- NOP10 (NOP10 ribonucleoprotein): Dyskeratosis congenita (ORPHA:1775, occasional)
- NOTCH2: Hajdu-Cheney syndrome (ORPHA:955, frequent)
- NOTCH2NLC: Neuronal intranuclear inclusion disease (ORPHA:2289, frequent)
- NOTCH3: lateral meningocele syndrome (OMIM:130720, 5/6); Lateral meningocele syndrome (ORPHA:2789, frequent)
- NPAP1: Prader-Willi syndrome (OMIM:176270, 150/180)
- NPHP1: Joubert syndrome with renal defect (ORPHA:220497, occasional)
- NPM1: Dyskeratosis congenita (ORPHA:1775, occasional)
- NPR2: Acromesomelic dysplasia, Maroteaux type (ORPHA:40, frequent); tall stature-scoliosis-macrodactyly of the great toes syndrome (OMIM:615923, 1/1)
- NR4A2: Autosomal dominant dopa-responsive dystonia (ORPHA:98808, occasional)
- NR6A1: oculovertebral syndrome (OMIM:621277, 4/4)
- NRAS (NRAS proto-oncogene, GTPase): Noonan syndrome (ORPHA:648, frequent)
- NRCAM: neurodevelopmental disorder with neuromuscular and skeletal abnormalities (OMIM:619833, 5/9)
- NRXN1: Pitt-Hopkins-like syndrome 2 (OMIM:614325)
- NSD1: Sotos syndrome (ORPHA:821, frequent); Sotos syndrome (OMIM:117550, 15/19); Weaver syndrome (ORPHA:3447, occasional)
- NSD2: Wolf-Hirschhorn syndrome (OMIM:194190, frequent); Wolf-Hirschhorn syndrome (ORPHA:280, frequent)
- NSDHL: CHILD syndrome (ORPHA:139, occasional); CHILD syndrome (OMIM:308050, occasional); CK syndrome (OMIM:300831)
- NSMCE2: Seckel syndrome (ORPHA:808, occasional)
- NTNG1: Atypical Rett syndrome (ORPHA:3095, occasional)
- NUP85 (nucleoporin 85): Seckel syndrome (ORPHA:808, occasional)
- NUP88: Fetal akinesia deformation sequence (ORPHA:994, frequent)
- NUS1: congenital disorder of glycosylation, type Iaa (OMIM:617082, 2/2)
- NXN: Autosomal recessive Robinow syndrome (ORPHA:1507, frequent)
- OBSL1: 3M syndrome (ORPHA:2616, occasional)
- OCA2: Angelman syndrome due to maternal 15q11q13 deletion (ORPHA:98794, frequent); Prader-Willi syndrome due to maternal uniparental disomy of chromosome 15 (ORPHA:98754, frequent); Prader-Willi syndrome due to paternal deletion of 15q11q13 type 2 (ORPHA:177904, frequent); 1 more
- OCRL: Oculocerebrorenal syndrome of Lowe (ORPHA:534, frequent); oculocerebrorenal syndrome (OMIM:309000)
- OFD1 (OFD1 centriole and centriolar satellite protein): Isolated Joubert syndrome (ORPHA:475, occasional)
- OTUD6B: intellectual developmental disorder with dysmorphic facies, seizures, and distal limb anomalies (OMIM:617452, 5/12); Early-onset seizures-distal limb anomalies-facial dysmorphism-global developmental delay syndrome (ORPHA:505237, frequent)
- OTUD7A: neurodevelopmental disorder with hypotonia and seizures (OMIM:620790, 1/2)
- OXR1: isolated cerebellar hypoplasia/agenesis (OMIM:213000, 2/5)
- P3H1: osteogenesis imperfecta type 8 (OMIM:610915, 1/2)
- P4HB: Cole-Carpenter syndrome 1 (OMIM:112240, 2/2); Cole-Carpenter syndrome (ORPHA:2050, frequent)
- PACS1: Schuurs-Hoeijmakers syndrome (ORPHA:329224, occasional)
- PAFAH1B1: Lissencephaly due to LIS1 mutation (ORPHA:95232, very rare)
- PALB2: Fanconi anemia (ORPHA:84, frequent)
- PAN2: developmental delay with variable cardiac and renal congenital anomalies and dysmorphic facies (OMIM:621384, 1/1)
- PARN: Dyskeratosis congenita (ORPHA:1775, occasional)
- PAX2: renal coloboma syndrome (OMIM:120330, 2/4)
- PAX3: Waardenburg syndrome type 1 (ORPHA:894, occasional)
- PAX6: WAGR syndrome (ORPHA:893, occasional)
- PAX7: myopathy, congenital, progressive, with scoliosis (OMIM:618578)
- PCNT: Seckel syndrome (ORPHA:808, occasional); Microcephalic osteodysplastic primordial dwarfism type II (ORPHA:2637, frequent)
- PCYT1A: spondylometaphyseal dysplasia-cone-rod dystrophy syndrome (OMIM:608940, 1/4); Spondylometaphyseal dysplasia-cone-rod dystrophy syndrome (ORPHA:85167, occasional)
- PDCD10: Familial cerebral cavernous malformation (ORPHA:221061, frequent)
- PDE4D: Acrodysostosis (ORPHA:950, occasional)
- PDE6D (phosphodiesterase 6D): Isolated Joubert syndrome (ORPHA:475, occasional)
- PDGFRB: skeletal overgrowth-craniofacial dysmorphism-hyperelastic skin-white matter lesions syndrome (OMIM:616592, 2/2); acroosteolysis-keloid-like lesions-premature aging syndrome (OMIM:601812, 1/4)
- PDPN: 1p36 deletion syndrome (ORPHA:1606, occasional)
- PDZD8: intellectual developmental disorder with autism and dysmorphic facies (OMIM:620021, 1/4)
- PET100: mitochondrial complex IV deficiency, nuclear type 12 (OMIM:619055, 2/10)
- PGAP2: Hyperphosphatasia-intellectual disability syndrome (ORPHA:247262, occasional); hyperphosphatasia with impaired intellectual development syndrome 3 (OMIM:614207, 1/2)
- PGAP3 (post-GPI attachment to proteins phospholipase 3): Hyperphosphatasia-intellectual disability syndrome (ORPHA:247262, occasional)
- PGM3: immunodeficiency 23 (OMIM:615816, 5/17)
- PHACTR1: developmental and epileptic encephalopathy, 70 (OMIM:618298, 1/1)
- PHF6: Borjeson-Forssman-Lehmann syndrome (OMIM:301900)
- PHF8 (PHD finger protein 8): X-linked intellectual disability, Siderius type (ORPHA:85287, occasional)
- PIBF1: Isolated Joubert syndrome (ORPHA:475, occasional)
- PIEZO1: lymphatic malformation 6 (OMIM:616843)
- PIEZO2: Gordon syndrome (ORPHA:376, occasional); arthrogryposis- oculomotor limitation-electroretinal anomalies syndrome (OMIM:108145, 1/2); Gordon syndrome (OMIM:114300, 6/15); 3 more
- PIGA: NEURODEVELOPMENTAL DISORDER WITH EPILEPSY AND HEMOCHROMATOSIS (OMIM:301072, 1/6); multiple congenital anomalies-hypotonia-seizures syndrome 2 (OMIM:300868, 1/1); Epilepsy of infancy with migrating focal seizures (ORPHA:293181, occasional)
- PIGG: Wolf-Hirschhorn syndrome (ORPHA:280, frequent)
- PIGL: Hyperphosphatasia-intellectual disability syndrome (ORPHA:247262, occasional)
- PIGO: Hyperphosphatasia-intellectual disability syndrome (ORPHA:247262, occasional)
- PIGQ (phosphatidylinositol glycan anchor biosynthesis class Q): developmental and epileptic encephalopathy, 77 (OMIM:618548, 1/1)
- PIGS: glycosylphosphatidylinositol biosynthesis defect 18 (OMIM:618143, 1/4)
- PIGT: multiple congenital anomalies-hypotonia-seizures syndrome 3 (OMIM:615398, 2/4); Intellectual disability-seizures-hypophosphatasia-ophthalmic-skeletal anomalies syndrome (ORPHA:369837, frequent)
- PIGU: glycosylphosphatidylinositol biosynthesis defect 21 (OMIM:618590, 5/5)
- PIGV: Hyperphosphatasia-intellectual disability syndrome (ORPHA:247262, occasional)
- PIGW: Hyperphosphatasia-intellectual disability syndrome (ORPHA:247262, occasional)
- PIGY (phosphatidylinositol glycan anchor biosynthesis class Y): Hyperphosphatasia-intellectual disability syndrome (ORPHA:247262, occasional)
- PIK3C2A: Oculoskeletodental syndrome (ORPHA:557003, occasional); oculocerebrodental syndrome (OMIM:618440, 5/5)
- PIK3CA: Hemihyperplasia-multiple lipomatosis syndrome (ORPHA:276280, occasional); Familial cerebral cavernous malformation (ORPHA:221061, frequent); CLOVES syndrome (OMIM:612918, 4/6); 2 more
- PISD: Liberfarb syndrome (OMIM:618889)
- PLAAT3: lipodystrophy, familial partial, type 9 (OMIM:620683, 3/7)
- PLCB1: Epilepsy of infancy with migrating focal seizures (ORPHA:293181, occasional)
- PLCH1: Alobar holoprosencephaly (ORPHA:93925, occasional)
- PLEKHG5 (pleckstrin homology and RhoGEF domain containing G5): neuronopathy, distal hereditary motor, autosomal recessive 4 (OMIM:611067); Charcot-Marie-Tooth disease recessive intermediate C (OMIM:615376, 1/1)
- PLK4: Seckel syndrome (ORPHA:808, occasional); Autosomal recessive chorioretinopathy-microcephaly syndrome (ORPHA:2518, frequent)
- PLOD2: Bruck syndrome (ORPHA:2771, frequent)
- PLOD3: bone fragility with contractures, arterial rupture, and deafness (OMIM:612394, 1/1)
- PLP1: Pelizaeus-Merzbacher spectrum disorder (OMIM:312080, 1/1)
- PMP22: Hereditary neuropathy with liability to pressure palsies (ORPHA:640, frequent); Roussy-Lévy syndrome (ORPHA:3115, frequent); Charcot-Marie-Tooth disease type 3 (OMIM:145900, 1/1)
- PNPT1: spinocerebellar ataxia type 25 (OMIM:608703, 5/11); Spinocerebellar ataxia type 25 (ORPHA:101111, frequent)
- PODXL: Atypical juvenile parkinsonism (ORPHA:391411, frequent)
- POGZ: intellectual disability-microcephaly-strabismus-behavioral abnormalities syndrome (OMIM:616364, 3/15)
- POLA1 (DNA polymerase alpha 1, catalytic subunit): X-linked intellectual disability, van Esch type (OMIM:301030, 1/9)
- POLD1: mandibular hypoplasia-deafness-progeroid syndrome (OMIM:615381, 3/4)
- POLE (DNA polymerase epsilon, catalytic subunit): intrauterine growth retardation, metaphyseal dysplasia, adrenal hypoplasia congenita, genital anomalies, and immunodeficiency (OMIM:618336, 3/15)
- POLG: progressive external ophthalmoplegia with mitochondrial DNA deletions, autosomal recessive 1 (OMIM:258450, 1/1); mitochondrial DNA depletion syndrome 4a (OMIM:203700, 1/3)
- POLR1A: leukodystrophy, hypomyelinating, 27 (OMIM:620675, 1/2); acrofacial dysostosis Cincinnati type (OMIM:616462, 1/1)
- POLR3A: Wiedemann-Rautenstrauch syndrome (OMIM:264090)
- POMK: muscular dystrophy-dystroglycanopathy (congenital with brain and eye anomalies), type a, 12 (OMIM:615249)
- POMT1: Congenital muscular dystrophy with intellectual disability (ORPHA:370968, occasional); POMT1-related limb-girdle muscular dystrophy R11 (ORPHA:86812, occasional)
- POMT2: Congenital muscular dystrophy with intellectual disability (ORPHA:370968, occasional); muscular dystrophy-dystroglycanopathy (congenital with brain and eye anomalies), type A2 (OMIM:613150); muscular dystrophy-dystroglycanopathy (congenital with impaired intellectual development), type B, 2 (OMIM:613156)
- POR: Congenital adrenal hyperplasia due to cytochrome P450 oxidoreductase deficiency (ORPHA:95699, occasional); Antley-Bixler syndrome with genital anomalies and disordered steroidogenesis (OMIM:201750, 11/13)
- PORCN: focal dermal hypoplasia (OMIM:305600)
- POU4F1: ataxia, intention tremor, and hypotonia syndrome, childhood-onset (OMIM:619352, 2/4)
- PPIB: osteogenesis imperfecta type 9 (OMIM:259440, 11/12)
- PPP1CB: Noonan syndrome-like disorder with loose anagen hair 2 (OMIM:617506, 1/1)
- PPP1R15B: Primary microcephaly-mild intellectual disability-young-onset diabetes syndrome (ORPHA:391408, occasional)
- PPP1R21: neurodevelopmental disorder with hypotonia, facial dysmorphism, and brain abnormalities (OMIM:619383, 3/9)
- PPP2R1A (protein phosphatase 2 scaffold subunit Aalpha): Houge-Janssens syndrome 2 (OMIM:616362, 2/5); Houge-Janssens syndrome type 2 (ORPHA:457284, frequent)
- PPP2R3C: gonadal dysgenesis, dysmorphic facies, retinal dystrophy, and myopathy (OMIM:618419, 1/4)
- PPP2R5C: Houge-Janssens syndrome 4 (OMIM:621185, 1/1)
- PPP2R5D: Houge-Janssens syndrome 1 (OMIM:616355, 2/11); Houge-Janssens syndrome type 1 (ORPHA:457279, frequent)
- PQBP1: Renpenning syndrome (OMIM:309500)
- PRDM13: cerebellar dysfunction, impaired intellectual development, and hypogonadotropic hypogonadism (OMIM:619761, 3/3)
- PRDM16 (PR/SET domain 16): 1p36 deletion syndrome (ORPHA:1606, occasional)
- PRDM5: Brittle cornea syndrome (ORPHA:90354, occasional)
- PRKAR1A: Acrodysostosis 1 with or without hormone resistance (OMIM:101800); Acrodysostosis (ORPHA:950, occasional)
- PRKCZ: 1p36 deletion syndrome (ORPHA:1606, occasional)
- PRKD1: congenital heart defects and ectodermal dysplasia (OMIM:617364, 1/3)
- PRKG1: Familial thoracic aortic aneurysm and aortic dissection (ORPHA:91387, occasional)
- PRORP: combined oxidative phosphorylation deficiency 54 (OMIM:619737, 1/8)
- PRPS1: X-linked Charcot-Marie-Tooth disease type 5 (ORPHA:99014, occasional)
- PRUNE1: neurodevelopmental disorder with microcephaly, hypotonia, and variable brain anomalies (OMIM:617481); PRUNE1-related neurological syndrome (ORPHA:544469, frequent)
- PRX: Charcot-Marie-Tooth disease type 4F (OMIM:614895, 8/8); Charcot-Marie-Tooth disease type 3 (OMIM:145900, 1/1)
- PSAT1: Neu-Laxova syndrome 2 (OMIM:616038, 3/12)
- PSMD12: 17q24.2 microdeletion syndrome (ORPHA:529962, frequent)
- PTBP1: STAD syndrome (OMIM:621495, 1/1)
- PTCH1: Midline interhemispheric variant of holoprosencephaly (ORPHA:93926, occasional); Lobar holoprosencephaly (ORPHA:93924, occasional); Alobar holoprosencephaly (ORPHA:93925, occasional); 4 more
- PTCH2: Gorlin syndrome (ORPHA:377, frequent)
- PTDSS1: Lenz-Majewski hyperostotic dysplasia (ORPHA:2658, occasional)
- PTEN: Bannayan-Riley-Ruvalcaba syndrome (ORPHA:109, frequent); Cowden syndrome (ORPHA:201, occasional); Cowden syndrome 1 (OMIM:158350)
- PTH1R (parathyroid hormone 1 receptor): Ollier disease (ORPHA:296, occasional)
- PTPN11: Noonan syndrome with multiple lentigines (ORPHA:500, occasional); Noonan syndrome (ORPHA:648, frequent)
- PUF60: 8q24.3 microdeletion syndrome (OMIM:615583)
- PUM1: neurodevelopmental disorder with motor abnormalities, seizures, and facial dysmorphism (OMIM:620719, 1/1)
- PUS1: Mitochondrial myopathy and sideroblastic anemia (ORPHA:2598, frequent)
- PWAR1: Prader-Willi syndrome (OMIM:176270, 150/180)
- PWRN1: Prader-Willi syndrome (OMIM:176270, 150/180)
- PYCR1: Geroderma osteodysplastica (ORPHA:2078, frequent); autosomal recessive cutis laxa type 2B (OMIM:612940, 2/3)
- PYROXD1: myofibrillar myopathy 8 (OMIM:617258, 2/9)
- QRICH1: Ververi-Brady syndrome 1 (OMIM:617982, 2/2)
- RAB18: Micro syndrome (ORPHA:2510, frequent)
- RAB23: RAB23-related Carpenter syndrome (OMIM:201000)
- RAB3GAP1: Micro syndrome (ORPHA:2510, frequent); Cataract-intellectual disability-hypogonadism syndrome (ORPHA:1387, occasional)
- RAB3GAP2: Micro syndrome (ORPHA:2510, frequent); Cataract-intellectual disability-hypogonadism syndrome (ORPHA:1387, occasional)
- RAC1: Microcephaly-corpus callosum and cerebellar vermis hypoplasia-facial dysmorphism-intellectual disability syndrome (ORPHA:500159, occasional); intellectual developmental disorder, autosomal dominant 48 (OMIM:617751, 1/7)
- RAC3: neurodevelopmental disorder with structural brain anomalies and dysmorphic facies (OMIM:618577, 2/5)
- RAD51: Fanconi anemia complementation group R (OMIM:617244, 1/1); Fanconi anemia (ORPHA:84, frequent)
- RAD51C: Fanconi anemia (ORPHA:84, frequent)
- RAF1: Noonan syndrome with multiple lentigines (ORPHA:500, occasional); Noonan syndrome (ORPHA:648, frequent)
- RAI1: Potocki-Lupski syndrome (OMIM:610883); Smith-Magenis syndrome (ORPHA:819, frequent); 17p11.2 microduplication syndrome (ORPHA:1713, frequent); 1 more
- RAPSN: Fetal akinesia deformation sequence (ORPHA:994, frequent)
- RASA2: Noonan syndrome (ORPHA:648, frequent)
- RBBP8: Seckel syndrome (ORPHA:808, occasional)
- RBCK1: polyglucosan body myopathy 1 with or without immunodeficiency (OMIM:615895, occasional)
- RBM10: TARP syndrome (ORPHA:2886, occasional)
- RBM8A: Thrombocytopenia-absent radius syndrome (ORPHA:3320, occasional)
- RECQL4: Baller-Gerold syndrome (OMIM:218600); Baller-Gerold syndrome (ORPHA:1225, occasional)
- REL: 2p15p16.1 microdeletion syndrome (ORPHA:261349, occasional)
- RERE: 1p36 deletion syndrome (ORPHA:1606, occasional); RERE-related neurodevelopmental syndrome (ORPHA:494344, occasional); neurodevelopmental disorder with or without anomalies of the brain, eye, or heart (OMIM:616975, 1/10)
- RET: multiple endocrine neoplasia type 2B (OMIM:162300)
- RFC2: Williams syndrome (ORPHA:904, occasional)
- RFC4: Morimoto-Ryu-Malicdan neuromuscular syndrome (OMIM:621010, 1/1)
- RFWD3: Fanconi anemia (ORPHA:84, frequent)
- RIN2: RIN2 syndrome (OMIM:613075, 6/7); RIN2 syndrome (ORPHA:217335, very frequent)
- RIPPLY2: spondylocostal dysostosis 6, autosomal recessive (OMIM:616566, 1/2); Autosomal recessive spondylocostal dysostosis (ORPHA:2311, very frequent)
- RIT1: Noonan syndrome (ORPHA:648, frequent)
- RMRP: Cartilage-hair hypoplasia (ORPHA:175, very frequent); cartilage-hair hypoplasia (OMIM:250250, 18/86)
- RNASEH1: Adult-onset chronic progressive external ophthalmoplegia with mitochondrial myopathy (ORPHA:329336, occasional)
- RNASEH2A (ribonuclease H2 subunit A): Aicardi-Goutières syndrome (ORPHA:51, occasional)
- RNASEH2B: Aicardi-Goutières syndrome (ORPHA:51, occasional)
- RNASEH2C: Aicardi-Goutières syndrome (ORPHA:51, occasional)
- RNF125: Tenorio syndrome (OMIM:616260, 1/6)
- RNF13: developmental and epileptic encephalopathy, 73 (OMIM:618379, 3/3); RNF13-related severe early-onset epileptic encephalopathy (ORPHA:544503, frequent)
- RNU2-2: developmental and epileptic encephalopathy 119 (OMIM:621304, 1/8)
- RNU4-2: neurodevelopmental disorder with hypotonia, brain anomalies, distinctive facies, and absent language (OMIM:620851, 5/11)
- RNU5B-1: neurodevelopmental disorder with seizures and joint laxity (OMIM:621302, 4/10)
- RNU6ATAC: Mendez-Johnson immunoneurologic syndrome (OMIM:621585, 1/2)
- RNU7-1: Aicardi-Goutieres syndrome 9 (OMIM:619487, 1/16); Aicardi-Goutières syndrome (ORPHA:51, occasional)
- ROBO3: Horizontal gaze palsy with progressive scoliosis (ORPHA:2744, very frequent)
- ROR2: Autosomal recessive Robinow syndrome (ORPHA:1507, frequent); autosomal recessive Robinow syndrome (OMIM:268310, 16/24)
- RPGRIP1L: Joubert syndrome with renal defect (ORPHA:220497, occasional); Joubert syndrome with hepatic defect (ORPHA:1454, occasional); Joubert syndrome 7 (OMIM:611560, 3/7)
- RPL10 (ribosomal protein L10): intellectual developmental disorder, X-linked, syndromic 35 (OMIM:300998, 1/2); X-linked intellectual disability-cerebellar hypoplasia-spondylo-epiphyseal dysplasia syndrome (ORPHA:459070, frequent)
- RPL11 (ribosomal protein L11): Diamond-Blackfan anemia 7 (OMIM:612562)
- RPL13: spondyloepimetaphyseal dysplasia, Isidor-Toutain type (OMIM:618728, 1/4)
- RPS6KA3: Coffin-Lowry syndrome (OMIM:303600); Coffin-Lowry syndrome (ORPHA:192, very frequent); intellectual developmental disorder, X-linked 19 (OMIM:300844, 4/6); 1 more
- RPS6KC1: neurodevelopmental disorder with spasticity, thin corpus callosum, and decreased brain white matter (OMIM:621460, 4/4)
- RRAS: Noonan syndrome (ORPHA:648, frequent)
- RRAS2: Noonan syndrome (ORPHA:648, frequent)
- RREB1: 22q11.2 deletion syndrome (ORPHA:567, frequent)
- RRM2B: Adult-onset chronic progressive external ophthalmoplegia with mitochondrial myopathy (ORPHA:329336, occasional)
- RSPRY1: progressive spondyloepimetaphyseal dysplasia-short stature-short fourth metatarsals-intellectual disability syndrome (OMIM:616723, 5/5)
- RTEL1: Dyskeratosis congenita (ORPHA:1775, occasional)
- RTL1: Temple syndrome due to maternal uniparental disomy of chromosome 14 (ORPHA:96184, occasional); Kagami-Ogata syndrome due to paternal uniparental disomy of chromosome 14 (ORPHA:96334, occasional); Temple syndrome due to paternal 14q32.2 hypomethylation (ORPHA:254531, occasional)
- RUNX2: Cleidocranial dysplasia (ORPHA:1452, occasional); cleidocranial dysplasia 1 (OMIM:119600)
- RUSC2: intellectual developmental disorder, autosomal recessive 61 (OMIM:617773, 1/3)
- RYR1: congenital multicore myopathy with external ophthalmoplegia (OMIM:255320, 4/18); Congenital multicore myopathy with external ophthalmoplegia (ORPHA:98905, occasional); King Denborough syndrome (OMIM:619542, 1/1); 2 more
- RYR3: congenital myopathy 20 (OMIM:620310, 1/2)
- SACS: Charlevoix-Saguenay spastic ataxia (OMIM:270550, 2/18)
- SALL4: IVIC syndrome (OMIM:147750, 9/19); IVIC syndrome (ORPHA:2307, frequent); Duane-radial ray syndrome (OMIM:607323)
- SAMD9: MIRAGE syndrome (OMIM:617053, 1/11)
- SAMHD1: Aicardi-Goutières syndrome (ORPHA:51, occasional)
- SATB1: KOHLSCHUTTER-TONZ SYNDROME-LIKE (OMIM:619229, 3/25)
- SBF1: Charcot-Marie-Tooth disease type 4B3 (OMIM:615284, 12/13)
- SBF2: Charcot-Marie-Tooth disease type 4B2 (ORPHA:99956, frequent)
- SCAF4: Fliedner-Zweier syndrome (OMIM:620511, 1/9)
- SCN1A: developmental and epileptic encephalopathy 6B (OMIM:619317, 2/9); Epilepsy of infancy with migrating focal seizures (ORPHA:293181, occasional)
- SCN2A: Epilepsy of infancy with migrating focal seizures (ORPHA:293181, occasional)
- SCN4A: congenital myopathy 22A, classic (OMIM:620351, 4/8); congenital myopathy 22B (OMIM:620369, 1/10)
- SCUBE3: short stature, facial dysmorphism, and skeletal anomalies with or without cardiac anomalies 2 (OMIM:619184, 6/13)
- SCYL2: Neurogenic arthrogryposis multiplex congenita (ORPHA:1143, occasional)
- SEC23A: craniolenticulosutural dysplasia (OMIM:607812, 2/4); Craniolenticulosutural dysplasia (ORPHA:50814, very frequent)
- SEC24C: 22q11.2 deletion syndrome (ORPHA:567, frequent)
- SEC24D: Cole-Carpenter syndrome (ORPHA:2050, frequent)
- SEL1L: progressive ataxia absent speech neurodevelopmental disorder with poor growth and dysmorphic facies (OMIM:621067, 2/3)
- SELENON: Classic multiminicore myopathy (ORPHA:324604, frequent); Rigid spine syndrome (ORPHA:97244, very frequent); rigid spine muscular dystrophy 1 (OMIM:602771, 16/17); 1 more
- SEMA3E: CHARGE syndrome (ORPHA:138, occasional)
- SEMA5A: Monosomy 5p syndrome (ORPHA:281, frequent)
- SERAC1: MEGDEL syndrome (ORPHA:352328, occasional)
- SERPINH1: osteogenesis imperfecta type 10 (OMIM:613848)
- SETBP1: Schinzel-Giedion syndrome (ORPHA:798, very rare)
- SETD5: intellectual disability-facial dysmorphism syndrome due to SETD5 haploinsufficiency (OMIM:615761)
- SETX (senataxin): spinocerebellar ataxia, autosomal recessive, with axonal neuropathy 2 (OMIM:606002, 7/18)
- SF3B2: craniofacial microsomia 1 (OMIM:164210, 1/8)
- SF3B4: Nager acrofacial dysostosis (OMIM:154400)
- SFRP4: Pyle disease (ORPHA:3005, occasional); Pyle disease (OMIM:265900)
- SGCA: autosomal recessive limb-girdle muscular dystrophy type 2D (OMIM:608099, occasional)
- SGCG: Gamma-sarcoglycan-related limb-girdle muscular dystrophy R5 (ORPHA:353, occasional); autosomal recessive limb-girdle muscular dystrophy type 2C (OMIM:253700, 1/20)
- SGMS2: calvarial doughnut lesions-bone fragility syndrome (OMIM:126550)
- SGSH: mucopolysaccharidosis type 3A (OMIM:252900, 10/110)
- SGSM3: autosomal recessive intellectual developmental disorder 84 (OMIM:620401, 2/2)
- SH2B1: Proximal 16p11.2 microdeletion syndrome (ORPHA:261197, occasional)
- SH3PXD2B: Frank-Ter Haar syndrome (ORPHA:137834, frequent)
- SH3TC2: Charcot-Marie-Tooth disease type 4C (OMIM:601596, 11/18); Charcot-Marie-Tooth disease type 4C (ORPHA:99949, frequent)
- SHH: Midline interhemispheric variant of holoprosencephaly (ORPHA:93926, occasional); Lobar holoprosencephaly (ORPHA:93924, occasional); Alobar holoprosencephaly (ORPHA:93925, occasional); 2 more
- SHMT2: neurodevelopmental disorder with cardiomyopathy, spasticity, and brain abnormalities (OMIM:619121, 2/5)
- SHOX: Leri-Weill dyschondrosteosis (OMIM:127300); SHOX-related short stature (ORPHA:314795, very frequent)
- SIGMAR1: Juvenile amyotrophic lateral sclerosis (ORPHA:300605, occasional)
- SIL1: Marinesco-Sjögren syndrome (ORPHA:559, frequent); Marinesco-Sjogren syndrome (OMIM:248800)
- SIM1: SIM1-related Prader-Willi-like syndrome (ORPHA:398079, frequent)
- SIN3A: chromosome 15q24 deletion syndrome (OMIM:613406); 15q24 microdeletion syndrome (ORPHA:94065, occasional)
- SIX3: Midline interhemispheric variant of holoprosencephaly (ORPHA:93926, occasional); Lobar holoprosencephaly (ORPHA:93924, occasional); Alobar holoprosencephaly (ORPHA:93925, occasional); 3 more
- SKI: 1p36 deletion syndrome (ORPHA:1606, occasional); Shprintzen-Goldberg syndrome (ORPHA:2462, frequent); Shprintzen-Goldberg syndrome (OMIM:182212, 23/37)
- SKOR2: Valence-Farazi cerebellar ataxia syndrome (OMIM:621386, 6/10)
- SLC10A7: short stature, amelogenesis imperfecta, and skeletal dysplasia with scoliosis (OMIM:618363, 3/5)
